mismatched DNA binding
Dictyostelium discoideum, Gene Ontology annotations

Binding to a double-stranded DNA region containing one or more mismatches.

Identifier: GO:0030983
Synonyms: mispair binding; mispaired DNA binding
Parent terms: is a double-stranded DNA binding
Child terms with annotated genes: DNA insertion or deletion binding (1); adenine/guanine mispair binding (1)
Aspect: molecular function
Evidence codes: IBA biological aspect of ancestor; IEA electronic annotation; ISS sequence or structural similarity

Genes annotated directly (3):
- DDB_G0272839 (histidine triad family protein): enables, IBA
- msh6 (DNA mismatch repair protein): enables, IEA; ISS
- msh2 (DNA mismatch repair protein): enables, IEA; ISS

Genes annotated directly: enables, IEA (7):
- msh1 (DNA mismatch repair protein)
- mlh3 (MutL DNA mismatch repair protein)
- msh4 (DNA mismatch repair protein)
- pms1 (MutL DNA mismatch repair protein)
- msh3 (DNA mismatch repair protein)
- mlh1 (MutL DNA mismatch repair protein)
- msh5 (DNA mismatch repair protein)

Further genes annotated to more specific terms (1):
- MYH (A/G-specific adenine DNA glycosylase)
